# lipid metabolic process

Organism: Xenopus tropicalis
Source: Gene Ontology annotations
Aspect: biological process
Further genes annotated only to more specific terms: 613
Evidence codes: IBA biological aspect of ancestor; IEA electronic annotation; ISS sequence or structural similarity

The chemical reactions and pathways involving lipids, compounds soluble in an organic solvent but not, or sparingly, in an aqueous solvent. Includes fatty acids; neutral fats, other fatty-acid esters, and soaps; long-chain (fatty) alcohols and waxes; sphingoids and other long-chain bases; glycolipids, phospholipids and sphingolipids; and carotenes, polyprenols, sterols, terpenes and other isoprenoids.

Genes annotated directly (6):
- agmo (alkylglycerol monooxygenase): acts upstream of or within, ISS | involved in, IBA
- c4h19orf12 (chromosome 4 C19orf12 homolog): acts upstream of or within, ISS
- fads1 (fatty acid desaturase 1): acts upstream of or within, IEA | involved in, IBA
- fads6 (fatty acid desaturase 6): acts upstream of or within, IEA | involved in, IBA
- lcat (lecithin-cholesterol acyltransferase): acts upstream of or within, IEA | involved in, IBA
- pm20d1 (peptidase M20 domain containing 1): acts upstream of or within, ISS; IEA | involved in, IBA

Genes annotated directly: acts upstream of or within, IEA (97):
- plch1 (phospholipase C eta 1)
- rdh8 (retinol dehydrogenase 8)
- sftpb (surfactant, pulmonary-associated protein B)
- fa2h (fatty acid 2-hydroxylase)
- plcxd1 (phosphatidylinositol-specific phospholipase C, X domain containing 1)
- gdpd4 (glycerophosphodiester phosphodiesterase domain containing 4)
- nr1h5 (nuclear receptor subfamily 1, group H, member 5)
- pnpla2 (patatin like phospholipase domain containing 2)
- gdpd5 (glycerophosphodiester phosphodiesterase domain containing 5)
- aacs (acetoacetyl-CoA synthetase)
- plcxd2 (phosphatidylinositol-specific phospholipase C, X domain containing 2)
- pnliprp2 (pancreatic lipase-related protein 2)
- psap (prosaposin (variant Gaucher disease and variant metachromatic leukodystrophy))
- plin1 (perilipin 1)
- gdpd1 (glycerophosphodiester phosphodiesterase domain containing 1)
- LOC100494829 (dihydroxyacetone phosphate acyltransferase)
- plcd1 (phospholipase C delta 1)
- pnpla1 (patatin like phospholipase domain containing 1)
- XB1000829 (uncharacterized XB1000829)
- srd5a1 (steroid-5-alpha-reductase, alpha polypeptide 1 (3-oxo-5 alpha-steroid delta 4-dehydrogenase alpha 1))
- pnpla3 (patatin like phospholipase domain containing 3)
- pla2g15 (phospholipase A2 group XV)
- plch2 (phospholipase C eta 2)
- plcb1 (phospholipase C beta 1)
- pnlip (pancreatic lipase)
- LOC100487482 (pancreatic triacylglycerol lipase)
- LOC779885 (pancreatic lipase-related protein 2)
- gde1 (glycerophosphodiester phosphodiesterase 1)
- degs3 (degenerative spermatocyte homolog 3, lipid desaturase)
- gdpd2 (glycerophosphodiester phosphodiesterase domain containing 2)
- LOC100488279 (pancreatic triacylglycerol lipase)
- LOC100491569 (retinol dehydrogenase 8)
- acat2 (acetyl-CoA acetyltransferase 2)
- pnliprp1 (pancreatic lipase-related protein 1)
- gpat2 (glycerol-3-phosphate acyltransferase 2, mitochondrial)
- lipi (lipase, member I)
- pla1a (phospholipase A1 member A)
- pla2g6 (phospholipase A2 group VI)
- LOC394967 (pancreatic lipase)
- tecr (trans-2,3-enoyl-CoA reductase)
- LOC100487643 (pancreatic triacylglycerol lipase)
- gpam (glycerol-3-phosphate acyltransferase, mitochondrial)
- nr1h2 (nuclear receptor subfamily 1 group H member 2)
- plcg2 (phospholipase C gamma 2)
- pnpla7 (patatin-like phospholipase domain containing 7)
- lpl (lipoprotein lipase)
- hsd17b1 (hydroxysteroid (17-beta) dehydrogenase 1)
- gdpd3 (glycerophosphodiester phosphodiesterase domain containing 3)
- plcb2 (phospholipase C beta 2)
- plce1 (phospholipase C epsilon 1)
- gpcpd1 (glycerophosphocholine phosphodiesterase 1)
- LOC100494672 (1-phosphatidylinositol phosphodiesterase)
- LOC100486017 (pancreatic triacylglycerol lipase)
- apov1.2 (apovitellenin 1 gene 2)
- plcb3 (phospholipase C beta 3)
- pnpla8 (patatin like phospholipase domain containing 8)
- cyp11b1 (cytochrome P450 family 11 subfamily B member 1)
- fads2 (fatty acid desaturase 2)
- plcb4 (phospholipase C beta 4)
- plb1 (phospholipase B1)
- LOC100488276 (inactive phospholipase C-like protein 2)
- apov1 (apovitellenin 1 gene 1)
- fdps (farnesyl diphosphate synthase)
- acad8 (acyl-CoA dehydrogenase family member 8)
- plcxd3 (phosphatidylinositol-specific phospholipase C, X domain containing 3)
- asah1 (N-acylsphingosine amidohydrolase (acid ceramidase) 1)
- fam151b (family with sequence similarity 151 member B)
- pld2 (phospholipase D2)
- pnpla4 (patatin like phospholipase domain containing 4)
- lipg (lipase, endothelial)
- LOC100486161 (pancreatic triacylglycerol lipase)
- plcg1 (phospholipase C gamma 1)
- LOC100496967 (1,25-dihydroxyvitamin D(3) 24-hydroxylase, mitochondrial)
- pnpla6 (patatin like phospholipase domain containing 6)
- naaa (N-acylethanolamine acid amidase)
- daglb (diacylglycerol lipase, beta)
- plcd4 (phospholipase C delta 4)
- pnliprp3 (pancreatic lipase-related protein 3)
- degs1 (delta(4)-desaturase, sphingolipid 1)
- srd5a3 (steroid 5 alpha-reductase 3)
- LOC100489174 (pancreatic lipase-related protein 2)
- lipc (lipase C, hepatic type)
- tecrl2 (trans-2,3-enoyl-CoA reductase-like 2)
- plcl1 (phospholipase C like 1 (inactive))
- gnpat (glyceronephosphate O-acyltransferase)
- degs2 (delta(4)-desaturase, sphingolipid 2)
- cyp27c1 (cytochrome P450 family 27 subfamily C member 1)
- plcl2 (phospholipase C like 2)
- acaa2 (acetyl-CoA acyltransferase 2)
- dagla (diacylglycerol lipase, alpha)
- srd5a2 (steroid 5 alpha-reductase 2)
- LOC101732808 (phospholipase B1, membrane-associated)
- scd (stearoyl-CoA desaturase (delta-9-desaturase))
- apoc2 (apolipoprotein C-II)
- LOC100496658 (1-phosphatidylinositol 4,5-bisphosphate phosphodiesterase gamma-1)
- plcd3 (phospholipase C delta 3)
- sgpl1 (sphingosine-1-phosphate lyase 1)

Genes annotated directly: involved in, IBA (14):
- abhd11 (abhydrolase domain containing 11)
- abhd15 (abhydrolase domain containing 15)
- dgat2l6 (diacylglycerol O-acyltransferase 2-like 6)
- enpp6 (ectonucleotide pyrophosphatase/phosphodiesterase 6)
- fam135a (family with sequence similarity 135 member A)
- fam135b (family with sequence similarity 135 member B)
- lep (leptin)
- lipa (lipase A, lysosomal acid, cholesterol esterase)
- LOC100492072 (abhydrolase domain containing 15)
- LOC101732591 (acyl-CoA (8-3)-desaturase-like)
- LOC101734682 (protein FAM135A-like)
- LOC116407829 (protein FAM135A-like)
- LOC116410907 (protein FAM135A-like)
- tmem43 (transmembrane protein 43)

Identifier: GO:0006629
Synonyms: lipid metabolism
Parent terms: is a primary metabolic process
Child terms with annotated genes: fatty acid metabolic process (199); neutral lipid metabolic process (50); phospholipid metabolic process (247); sphingolipid metabolic process (93); isoprenoid metabolic process (45); steroid metabolic process (106); lipid biosynthetic process (321); lipid catabolic process (161); lipid modification (103); ether lipid metabolic process (4); glycerolipid metabolic process (237); fatty acid derivative metabolic process (22); liposaccharide metabolic process (70)
